Organism: Mus musculus (genes given as human orthologs)
Source: Harmonizome dataset MPO Gene-Phenotype Associations
Set type: phenotype
Association: gene-phenotype associations from phenotyping studies of knockout mice
Measurement: association by various assays depending on phenotype

Genes (32):
B2M CD4 CD40LG CD86 CIITA CTSB CTSS CTSV FAS GHR ICA1 ICOS IFNG IFNGR2 IGHM IL1R1 IL21R MERTK MPG MT-ND2 NFKB1 PDCD4 PRF1 REL SELL
SLC5A2 STAT4 STAT6 TNFRSF1A TNFRSF1B TNFSF4 VDR

Gene set: decreased susceptibility to autoimmune diabetes
reduced likelihood that an organism will develop inflammatory pancreatic disease resulting from the body attacking and destroying the insulin-producing beta islet cells of the pancreas (Mammalian Phenotype Ontology, MP_0004804)
Link: http://www.informatics.jax.org/searches/Phat.cgi?id=MP:0004804
